# G protein-coupled serotonin receptor signaling pathway

Organism: Sus scrofa
Source: Gene Ontology annotations
Aspect: biological process
Evidence codes: IEA electronic annotation

The series of molecular signals generated as a consequence of a G protein-coupled serotonin receptor binding to one of its physiological ligands.

Genes annotated directly: involved in, IEA (10):
LOC100154782, DRD4, HTR2A, HTR2C, HTR4, HTR7, HTR2B, INSL3, DRD1, HTR6

Further genes annotated to more specific terms (8):
GNAO1 GNAQ HTR1A HTR1B HTR1D HTR1E HTR1F PLCB3

Identifier: GO:0098664
Synonyms: G-protein coupled serotonin receptor signaling pathway
Parent terms: is a G protein-coupled receptor signaling pathway
Child terms with annotated genes: adenylate cyclase-inhibiting serotonin receptor signaling pathway (6); phospholipase C-activating serotonin receptor signaling pathway (6)
